Organism: Saccharomyces cerevisiae
Source: YeastEnrichr library PPI Hubs BioGRID 2018
Set type: interaction partners of the named gene

Genes (100):
ACT1 AHA1 BRE5 CCR4 CDC14 CDC19 COF1 CRM1 CSE4 DED1 DED81 DHH1 ECM1 ESA1 ESP1 FAA4 GCN2 GCN20 GFA1 GGA2 GIR2 HHF1 HOG1 HRT1 IDH2
IMPACT ISW1 KAP104 KAP123 KRE33 LEM3 LSB3 LYS12 MAE1 MAK5 MIR1 MKK2 MLP2 MMS22 MOB1 MOT1 MPT5 MTR4 MYO2 MYO4 NAB2 NMD5 NUS1 OLA1 PET9
POR1 PSA1 PSG1 RAD3 RBG2 RFA1 RLP7 RPN1 RPN10 RPN11 RPS10A RPS1B RPS22A RPS22B RPS3 RTS1 RVB1 RVB2 SAM1 SBP1 SDS23 SEC4 SEC53 SGV1 SLC1
SMC3 SPC34 SPT10 SPT21 SSA1 SSA2 SSB1 SUP35 SWA2 TGL5 TMA108 TMA46 TOM1 TPM2 TSC13 TUB1 TUB2 TUB3 UBC UBC6 UBP10 UTP14 YHB1 YIH1 YNR048W

Gene set: GCN1
